Organism: Homo sapiens
Source: GenCC gene-disease validity submissions

Genes (1):
- EMG1 (EMG1 N1-specific pseudouridine methyltransferase): moderate (autosomal recessive, Ambry Genetics); strong (autosomal recessive, ClinGen) PMID:11694595 PMID:11935223; limited (autosomal recessive, Labcorp Genetics (formerly Invitae)) PMID:248786 PMID:19463982; supportive (autosomal recessive, Orphanet) PMID:19463982; 2 more

Disease: Bowen-Conradi syndrome
Identifier: MONDO:0008879
